Organism: Homo sapiens
Source: MSigDB 2026.2.Hs, GO molecular function

Members (32):
PLEKHA5, CLVS1, JPH2, TPCN2, GBF1, COMMD1, WIPI2, WASHC2C, KIF16B, TTPAL, ACAP2, SNX14, PLEK2, SH3PXD2B, RAG2, HIP1R, SESTD1, SNX5, PLA2G4E, PHLDA3, WDR45B, ATP13A2, PLEKHA4, WIPI1, WDR45,
TPCN1, SNX3, HIP1, CLVS2, MAPKAP1, STING1, PIKFYVE

Gene set: GOMF_PHOSPHATIDYLINOSITOL_3_5_BISPHOSPHATE_BINDING
phosphatidylinositol-3,5-bisphosphate binding
Exact source: GO:0080025
